Organism: Saccharomyces cerevisiae S288C
Source: Gene Ontology annotations
Aspect: biological process
Evidence codes: IMP mutant phenotype

Genes annotated directly (1):
- CDC28 (cyclin-dependent serine/threonine-protein kinase CDC28): involved in, IMP (has input IPL1) PMID:22521784

GO term: protein localization to spindle microtubule
A process in which a protein is transported to, or maintained in, a location within a spindle microtubule.
Identifier: GO:1902889
Synonyms: protein localisation in spindle microtubule; protein localisation to spindle microtubule; protein localization in spindle microtubule
Parent terms: is a protein localization to microtubule
